microRNA set: chr14 54949060 54975776
Species: Mus musculus
Database: miEAA, miRBase Cluster precursor

microRNAs (2):
mmu-mir-208a, mmu-mir-208b
